microRNA set: GGAAGAC
Species: Homo sapiens
Database: miEAA, miRBase Seed family mature

microRNAs (1):
hsa-miR-7-5p
